# Primary gonadal insufficiency

Organism: Homo sapiens
Source: Enrichr library DisGeNET
Set type: genes associated with a disease
Resource: https://www.disgenet.org

Genes (10):
- EIF2B3 (eukaryotic translation initiation factor 2B subunit gamma)
- WFS1 (wolframin ER transmembrane glycoprotein)
- EIF2B4 (eukaryotic translation initiation factor 2B subunit delta)
- NSMCE2 (NSE2 SUMO ligase component of SMC5/6 complex)
- EIF2B1 (eukaryotic translation initiation factor 2B subunit alpha)
- EIF2B5 (eukaryotic translation initiation factor 2B subunit epsilon)
- EIF2B2 (eukaryotic translation initiation factor 2B subunit beta)
- CYP17A1 (cytochrome P450 family 17 subfamily A member 1)
- CYB5A (cytochrome b5 type A)
- XRCC4 (X-ray repair cross complementing 4)
